Organism: Homo sapiens
Source: miEAA, miRTarBase mature

microRNAs (1):
hsa-miR-26b-5p

microRNA set: WHAMMP3
